# positive regulation of lipid metabolic process

Organism: Macaca mulatta
Source: Gene Ontology annotations
Aspect: biological process
Evidence codes: IEA electronic annotation

Any process that activates or increases the frequency, rate or extent of the chemical reactions and pathways involving lipids.

Genes annotated directly (1):
- DISP3 (dispatched RND transporter family member 3): involved in, IEA

Further genes annotated to more specific terms (86):
STAR, DGKH, KAT2B, PRKCD, DAGLB, SIRT2, NR1H3, SCT, SLC45A3, KAT5, APOA4, LDLR, CHP1, HTR2C, NR1H4, PLCH2, LPGAT1, BMP6, PLA2G3, FAM120A, STARD4, APOA2, SCAP, SPATA18, ELOVL5,
PLIN5, MLXIPL, PLA2G6, SCARB1, AKT1, ABCG4, LOC699486, ADIPOR1, PCK1, MTOR, ENPP7, PNPLA2, ABCD1, FSHB, SPHK2, PITPNM1, SREBF2, IRS1, PLAA, IFNG, ABHD6, SIRT4, APOA5, PTGS2, GDF15,
MAPK1, IL1B, MID1IP1, ACSL3, TNF, ABCG1, SLC27A1, SREBF1, HTR2A, APOH, PAQR3, ABHD5, AKT2, ABCD2, PPARA, NR1D1, NR1H2, GNAI1, PPARD, HTR2B, PRKACA, ADRB3, APOA1, ADIPOQ, IRS2,
ANGPTL3, CD74, WNT4, KLHL25, PPARG, FGF1, CGA, APOE, CNEP1R1, PITPNM2, CREB1

Identifier: GO:0045834
Synonyms: positive regulation of lipid metabolism; up regulation of lipid metabolic process; up-regulation of lipid metabolic process; upregulation of lipid metabolic process
Parent terms: is a positive regulation of metabolic process; is a regulation of lipid metabolic process
Regulates: positively regulates lipid metabolic process
Child terms with annotated genes: positive regulation of fatty acid metabolic process (28); positive regulation of steroid metabolic process (22); positive regulation of lipid biosynthetic process (66); positive regulation of lipid catabolic process (20); positive regulation of triglyceride metabolic process (16); positive regulation of phospholipid metabolic process (13)
